Organism: Rattus norvegicus
Source: Alliance of Genome Resources disease annotations
Evidence codes: IAGP association of genotype and phenotype; IEA electronic annotation

Associated genes (1):
- Tfr2 (transferrin receptor 2): implicated via orthology, IEA based on TFR2 (Hsa), Tfr2 (Mmu), tfr2 (Dre) | implicated, IAGP PMID:23582421

Disease: hemochromatosis type 3
A hemochromatosis that has material basis in homozygous or compound heterozygous mutation in the TFR2 gene on chromosome 7q22.
Identifier: DOID:0111030
Synonyms: Hemochromatosis due to defect in transferrin receptor 2; hereditary hemochromatosis type 3; HFE3; TFR2-RELATED CONDITION; TFR2-related hemochromatosis
Parent terms: is a hemochromatosis
